Organism: Mus musculus
Source: Gene Ontology annotations
Aspect: biological process
Evidence codes: IBA biological aspect of ancestor; IDA direct assay; IEA electronic annotation; IMP mutant phenotype; ISO sequence orthology; NAS non-traceable author statement

Genes annotated directly (7):
- C1qtnf4 (C1q and tumor necrosis factor related protein 4): acts upstream of or within, IDA PMID:31917347
- Clcf1 (cardiotrophin-like cytokine factor 1): involved in, IDA PMID:12090754; IEA; ISO
- Epo (erythropoietin): involved in, IBA; IEA; ISO
- Naglu (alpha-N-acetylglucosaminidase (Sanfilippo disease IIIB)): acts upstream of or within, IMP PMID:29624734
- Nrtn (neurturin): involved in, IDA PMID:23872421
- Prmt2 (protein arginine N-methyltransferase 2): involved in, NAS (part of leptin-mediated signaling pathway) PMID:20798359
- Stat3 (signal transducer and activator of transcription 3): involved in, IDA PMID:16005025; ISO

Genes annotated directly: involved in, IEA; ISO (11):
Il2, Lep, Lif, Crlf1, Csf2, Il23a, Lepr, Cntf, Il6st, Thpo, Igf1

Genes annotated directly: involved in, ISO (6):
Ifnb1, Ifng, Il3, Il6, Il6ra, Stat1

Further genes annotated to more specific terms (59):
- Ager (advanced glycosylation end product-specific receptor)
- Brd2 (bromodomain containing 2)
- Calm1 (calmodulin 1)
- Camk2a (calcium/calmodulin-dependent protein kinase II alpha)
- Cd40 (CD40 antigen)
- Csf2ra (colony stimulating factor 2 receptor, alpha, low-affinity (granulocyte-macrophage))
- Csf2rb (colony stimulating factor 2 receptor, beta, low-affinity (granulocyte-macrophage))
- Csf2rb2 (colony stimulating factor 2 receptor, beta 2, low-affinity (granulocyte-macrophage))
- Ctf1 (cardiotrophin 1)
- Ctf2 (cardiotrophin 2)
- Ctr9 (CTR9 homolog, Paf1/RNA polymerase II complex component)
- Ep300 (E1A binding protein p300)
- Erbb4 (erb-b2 receptor tyrosine kinase 4)
- Fer (FER tyrosine kinase)
- Fgfr3 (fibroblast growth factor receptor 3)
- Ghr (growth hormone receptor)
- Hamp (hepcidin antimicrobial peptide)
- Ifnar1 (interferon (alpha and beta) receptor 1)
- Ifnar2 (interferon (alpha and beta) receptor 2)
- Ifngr1 (interferon gamma receptor 1)
- Ifnl2 (interferon lambda 2)
- Ifnl3 (interferon lambda 3)
- Il12b (interleukin 12b)
- Il13 (interleukin 13)
- Il13ra1 (interleukin 13 receptor, alpha 1)
- Il15 (interleukin 15)
- Il15ra (interleukin 15 receptor, alpha chain)
- Il21 (interleukin 21)
- Il23r (interleukin 23 receptor)
- Il2rg (interleukin 2 receptor, gamma chain)
- Il31ra (interleukin 31 receptor A)
- Il4 (interleukin 4)
- Il4ra (interleukin 4 receptor, alpha)
- Il5 (interleukin 5)
- Il5ra (interleukin 5 receptor, alpha)
- Jak1 (Janus kinase 1)
- Jak2 (Janus kinase 2)
- Jak3 (Janus kinase 3)
- Loxl3 (lysyl oxidase-like 3)
- Osm (oncostatin M)
- Pias1 (protein inhibitor of activated STAT 1)
- Pias4 (protein inhibitor of activated STAT 4)
- Pkd1 (polycystin 1, transient receptor potential channel interacting)
- Pkd2 (polycystin 2, transient receptor potential cation channel)
- Prlr (prolactin receptor)
- Ptk6 (PTK6 protein tyrosine kinase 6)
- Socs1 (suppressor of cytokine signaling 1)
- Socs3 (suppressor of cytokine signaling 3)
- Socs5 (suppressor of cytokine signaling 5)
- Stat2 (signal transducer and activator of transcription 2)
- Stat4 (signal transducer and activator of transcription 4)
- Stat5a (signal transducer and activator of transcription 5A)
- Stat5b (signal transducer and activator of transcription 5B)
- Stat6 (signal transducer and activator of transcription 6)
- Tnf (tumor necrosis factor)
- Tnfrsf1a (tumor necrosis factor receptor superfamily, member 1a)
- Tyk2 (tyrosine kinase 2)
- Usp1 (ubiquitin specific peptidase 1)
- Wdr48 (WD repeat domain 48)

GO term: cell surface receptor signaling pathway via STAT
An intracellular signal transduction process in which STAT proteins (Signal Transducers and Activators of Transcription) convey a signal to trigger a change in the activity or state of a cell. The STAT cascade begins with receptor activation followed by activation of STAT proteins by kinases. It proceeds through STA dimerization and subsequent nuclear translocation of STAT proteins, and ends with regulation of target gene expression by STAT proteins.
Identifier: GO:0097696
Synonyms: kinase activated-STAT cascade; kinase-STAT cascade; receptor signaling pathway via STAT; STAT signalling pathway
Parent terms: is a cell surface receptor signaling pathway
Child terms with annotated genes: cell surface receptor signaling pathway via JAK-STAT (73)
